GO term: vitamin B6 metabolic process
Species: Candida albicans SC5314
Database: Gene Ontology annotations
Description: The chemical reactions and pathways involving any of the vitamin B6 compounds: pyridoxal, pyridoxamine and pyridoxine and the active form, pyridoxal phosphate.
Identifier: GO:0042816
Synonyms: vitamin B6 metabolism
Parent terms: is a vitamin metabolic process; is a pyridine-containing compound metabolic process
Child terms with annotated genes: pyridoxine metabolic process (3); pyridoxal metabolic process (1); vitamin B6 biosynthetic process (6); pyridoxal 5'-phosphate metabolic process (5)
Aspect: biological process
Evidence codes: IBA biological aspect of ancestor

Genes annotated directly (1):
- CAALFM_C107510WA (uncharacterized protein): involved in, IBA

Further genes annotated to more specific terms (6):
- BUD16 (putative pyridoxal kinase)
- CAALFM_C601750CA (putative pyridoxal kinase)
- CAALFM_CR09100CA (pyridoxine 4-dehydrogenase)
- PDX3 (pyridoxamine-phosphate oxidase)
- SNO1 (putative pyridoxal 5'-phosphate synthase)
- SNZ1 (pyridoxine biosynthesis protein)
